GO term: acireductone synthase activity
Species: Arabidopsis thaliana
Database: Gene Ontology annotations
Description: Catalysis of the reactions:5-methylsulfanyl-2,3-dioxopentyl phosphate + H2O = 1,2-dihydroxy-5-(methylsulfanyl)pent-1-en-3-one + phosphate.
Identifier: GO:0043874
Parent terms: is a phosphatase activity
Aspect: molecular function
Evidence codes: IEA electronic annotation

Genes annotated directly (1):
- AT5G53850 (haloacid dehalogenase-like hydrolase family protein): enables, IEA
